Organism: Homo sapiens
Source: miEAA, miRTarBase mature

microRNAs (35):
hsa-miR-98-5p, hsa-miR-4714-5p, hsa-miR-202-3p, hsa-miR-940, hsa-miR-1182, hsa-miR-1255a, hsa-miR-550b-3p, hsa-miR-215-5p, hsa-miR-200c-5p, hsa-miR-192-5p, hsa-let-7e-5p, hsa-miR-1827, hsa-miR-513a-5p, hsa-miR-550a-3p, hsa-let-7b-5p, hsa-let-7a-5p, hsa-miR-514a-5p, hsa-miR-193a-5p, hsa-miR-578, hsa-miR-6808-5p, hsa-let-7d-5p, hsa-let-7g-5p, hsa-miR-1207-5p, hsa-miR-1255b-5p, hsa-miR-4500,
hsa-miR-1304-5p, hsa-miR-6893-5p, hsa-let-7c-5p, hsa-miR-6765-5p, hsa-miR-3664-5p, hsa-miR-4458, hsa-miR-526b-5p, hsa-miR-4763-3p, hsa-let-7f-5p, hsa-let-7i-5p

microRNA set: NAA20
